ZNF714 (zinc finger protein 714)
Homo sapiens, ChEA3 tissue library, ovary

Content: genes co-expressed with the factor in samples of this tissue

Co-expressed genes (300):
RPL41P2 PRDM13 LA16C-349E11.1 GALC RP11-34P1.2 GS1-184P14.2 TRIM58 CATSPERZ NEFHP1 NKX2-1 HSPB2 COX6A1P2 GABRA5 MICOS10P3 ZNF431 GNGT2 LY6K PM20D2 AP000936.1 NEFH RP11-82H13.2 RAP1GAP2 OTOP2 COCH OXTR
PPME1 NLRP10 BUB1 SOX1 UBE2J1 SFTA3 DUXAP6 RHOBTB3 ESX1 LIMA1 PSMA2P3 SEMA3D RPL23AP97 PSG9 RP11-187C18.4 ELOVL2 CTPS1 XAGE1B RPL36AP15 AD000091.3 TCP11 RP5-1009N12.1 TUBB4AP1 HMGN2P6 BARHL2
HSPA9P1 MEIOC SSTR5 OR2T8 CTD-2054N24.1 CLIC4P3 PSPC1P2 RP11-45P15.2 CTD-2073O6.1 NPW MBIP TMA16P1 PLEKHG4 UBE2G1 CRY1 ZYX ANKRD63 CDK2 MAEA HIGD1AP1 GKN1 FHL2 FDX1P1 BEX1 GABRG3
SNRPFP1 CLIC4 GINS3 CFL2 HMGB3P13 IL18 HNRNPF CGAS RP11-85G20.2 AMOTL2 AC091654.7 PTK2 RP11-561N12.6 NETO2 ACTR3P2 YIPF6 NACA3P RP11-761N21.2 RBM24 FABP5P7 TMEM263 VN1R82P SYNCRIP RASIP1 CTC-523E23.10
DPH3 KRT18P47 GLRXP3 SLC7A6 CORO1C DBF4 FMN2 IL36R INPP4B RPRML HMSD EEF1A1P6 RP11-345J13.1 TMPO SERPINB7 PWP1 STAG3 TMEM185B MAD2L1 LAYN OR10A6 RP11-673E1.3 CTCFL NCAPG2 RP11-216M21.4
RAD18 ACTN1 RP4-641G12.4 RP11-215A19.2 EZH2 DUXAP4 RCC1 MRPL30 C9orf40 CHRAC1 CEACAMP5 MKRN2 HMGN1P35 HS3ST3A1 RPS6P22 SLC25A3 SEPTIN10 UNG DDX18 MRGPRF SPRTN HSP90AA1 HSPA13 NRK GTPBP4
PPIAP3 EPHB1 ARL17A VN1R81P RP11-654E17.2 PRPF8 RP11-192N10.2 CSH2 HBQ1 HSPE1P3 MRPS9 RFLNB STEAP1B TSPYL5 ABCE1 HNRNPA1P8 MYL6P1 ZNF22 CH507-145C22.2 CTB-63M22.1 PPIAP9 TEAD1 IGFBPL1 SMIM13 RP11-79P5.3
G3BP1 QRFPR CS STMN1 CTC-455F18.3 EVX2 RP1-273G13.1 MPRIP NUP93 NUP54 PIGW ANKRD20A10P PPP1CC CNBP NCOR1P2 LYRM2 CDC7 BEND3P1 SLC25A24P1 TTK MTHFD1 UCHL1 HMGA1 CTA-85E5.6 DPH1
GOLGA8VP FEZ2 FAM241B DFFA PAFAH1B1 MCAM PCNX4 EIF4A1P5 RNF145 AC254952.1 GTF3C4 CAVIN2 RP11-365O16.1 MYO1C JPH1 RP11-641D5.1 DESI2 TTL GEMIN4 TASOR2 PRMT5 MAFA CRK CFAP251 SEH1L
CCDC177 RAB23 UHRF1 IQSEC3 MEI1 RANP1 LSM3P3 C8orf33 AC005042.2 RPP25 POGLUT3 PLAC8 PRR11 RP11-726G23.10 CH507-236L23.2 CH507-338C24.2 PXN DUXAP8 ABHD17B SOWAHC SNRPB ELAVL2 NKX3-2 KRT8P36 RPA2
PTGES3 COQ7 PRSS21 E2F3 RPA1 KIF23 TBX18 EEF1A1P1 EFNB1 EXOSC9 SACK1G GDI2 MGAT2 CRCP PSME3 RFC2 UTP20 PA2G4 RP1-186E20.1 ZNF430 RNF41 MTCO1P48 AJUBA SYTL3 PDE1C
PPP1R8 BAG2 CCNB1IP1 RPS10 CCNA2 GVINP2 SMPD4 DEGS1 ABCF2 PHB1P3 IL7R CTSC NAP1L1P1 SNRPC ANKRD13A BDNF HNRNPA1P63 B4GALNT1 GDI2P1 SHPK MMP23B RP11-544O24.2 HMGA1P1 WDR46 CTBP2P3
